Mesenchymal cell, Cardiac neural crest
Mus musculus, CellMarker 2.0

Cell Ontology: CL:0008019
Papers: Single-cell transcriptomic landscape of cardiac neural crest cell derivatives during development. EMBO reports 2021 (PMID 34569705)
Tissue: Cardiac neural crest
Condition: normal

Marker genes (2):
- Lum (lumican): experiment (PMID 34569705)
- Pdgfra (platelet derived growth factor receptor, alpha polypeptide): experiment (PMID 34569705)
